Organism: Homo sapiens
Source: Probes & Drugs

Targets (5):
- PRE2: inhibitor; covalent
- PRE3: inhibitor; covalent; biochemical pActivity 4.99
- PSMB5 (proteasome 20S subunit beta 5): biochemical pActivity 6.05
- PSMB8 (proteasome 20S subunit beta 8): biochemical pActivity 6.17
- PUP1: inhibitor; covalent; biochemical pActivity 4.21

Compound: PD194459
